CrebA (Cyclic-AMP response element binding protein A) (part 2 of 2)
Drosophila melanogaster, GTRD 18.06

Method: at least one ChIP-seq meta-cluster of the factor in the promoter, -1000 to +100 bp from the transcription start site

Bound genes, continued:
glec, Glg1, Gli, glob1, GLS, GluClalpha, GluProRS, GluRIA, GluRIB, Glut1, Glut4EF, Glyp, Glys, GlyT, Gmap, GNBP3, Gnptab, gogo, gol, Golgin97, Got2, Gp150, Gp93, Gpat4, Gpdh1,
Gpo1, gpp, Gprk2, gprs, Gr5a, Gr64a, Gr97a, GramD1B, grass, grh, Grip84, grn, grnd, gro, grp, Gs1, Gs2, gsb, gsb-n, Gsc, GstD1, GstD2, GstD9, GstE1, GstE10,
GstE11, GstE12, GstE2, GstE3, GstE7, GstE8, GstO1, GstO3, GstS1, GstT3, GstT4, GstZ2, gudu, Gug, gukh, Gyc76C, Gycalpha99B, Gycbeta100B, Gyf, H15, Hacl, haf, hang, Hayan, hb,
hbn, hbt, HDAC1, HDAC4, HDAC6, hdly, heca, Hel25E, heph, HERC2, Hers, Hex-A, Hexim, Hexo2, hid, hig, Hil, Hipk, His2Av, HisRS, Hk, HmgD, Hmgs, HmgZ, Hmr,
Hmt4-20, Hmx, Hnf4, hoe1, hoe2, how, HP5, Hph, hppy, hpRNA:CR18854, HPS4, Hr3, Hr38, Hr39, Hr4, Hr51, Hr78, Hrb87F, hry, Hs3st-A, Hs3st-B, Hs6st, Hsc70-3, Hsc70-5, Hsf,
Hsl, Hsp22, Hsp26, Hsp27, Hsp60A, Hsp70Ab, Hsp70Ba, Hsp70Bb, Hsp83, hth, htk, hts, Hus1-like, hwt, hyd, Hydr2, hzg, IA-2, Ibf1, Ibf2, ics, Ide, Idgf2, Idgf4, Idgf6,
Idh, Idh3b, if, Ifrd1, igl, Ih, Ilk, Ilp8, IM18, imd, Imp, ImpL2, in, inaE, inaF-D, inc, Incenp, Indy, ine, Inos, insc, IntS12, IntS6, inv, Invadolysin,
Inx2, Inx3, Ip259, IP3K1, IP3K2, Ip6k, Irc, Irk1, Irk2, IRSp53, Ist1, ITP, Itpr, Jabba, jagn, jar, Jasper, jbug, jdp, jeb, jef, jhamt, Jhbp3, Jheh2, JhI-21,
JhI-26, jigr1, jim, jing, jp, jumu, Jupiter, jus, jvl, KaiR1D, Kal1, Kank, kar, kat-60L1, Kat60, kay, kcc, KCNQ, Kdm3, Kdm4B, kek1, kek2, kek3, kek4, kek6,
ken, kermit, Khc-73, kibra, Kif3C, kirre, kis, klar, Klc, klg, Klp31E, Klp64D, Klp98A, klu, kmr, kn, kni, knk, knon, knrl, ko, koi, KP78a, KP78b, Kpc1,
Kr-h2, kraken, KrT95D, kst, Ktl, ktub, kud, kug, kuz, l(1)G0196, l(1)G0289, l(1)G0320, l(1)G0469, l(2)34Fd, l(2)gd1, l(2)gl, l(2)k01209, l(3)L1231, l(3)neo38, l(3)psg2, L2HGDH, La, Lac, Lam, lama,
LamC, Lamp1, LanA, LanB2, lap, Lar, lark, larp, Lasp, lawc, laza, lbe, lbk, lbl, lbm, LBR, Ldh, lectin-24A, Lectin-galC1, Lerp, lic, lig, lili, lilli, Lim1,
lin, lin-52, Lint-1, Liprin-gamma, Lipt1, Lk6, LManI, LManII, lmgA, lmgB, Lmpt, Lmx1a, lncRNA:CR30055, lncRNA:CR31044, lncRNA:CR32027, lncRNA:CR32111, lncRNA:CR32194, lncRNA:CR32218, lncRNA:CR32582, lncRNA:CR33963, lncRNA:CR33987, lncRNA:CR34335, lncRNA:CR42549, lncRNA:CR42719, lncRNA:CR42862,
lncRNA:CR43130, lncRNA:CR43280, lncRNA:CR43287, lncRNA:CR43314, lncRNA:CR43431, lncRNA:CR43459, lncRNA:CR43492, lncRNA:CR43493, lncRNA:CR43626, lncRNA:CR43641, lncRNA:CR43644, lncRNA:CR43651, lncRNA:CR43654, lncRNA:CR43719, lncRNA:CR43821, lncRNA:CR43837, lncRNA:CR43857, lncRNA:CR43878, lncRNA:CR43899, lncRNA:CR43900, lncRNA:CR43907, lncRNA:CR43945, lncRNA:CR44023, lncRNA:CR44024, lncRNA:CR44032,
lncRNA:CR44034, lncRNA:CR44068, lncRNA:CR44096, lncRNA:CR44103, lncRNA:CR44146, lncRNA:CR44149, lncRNA:CR44206, lncRNA:CR44209, lncRNA:CR44276, lncRNA:CR44299, lncRNA:CR44317, lncRNA:CR44334, lncRNA:CR44365, lncRNA:CR44400, lncRNA:CR44411, lncRNA:CR44444, lncRNA:CR44489, lncRNA:CR44498, lncRNA:CR44499, lncRNA:CR44506, lncRNA:CR44556, lncRNA:CR44589, lncRNA:CR44621, lncRNA:CR44651, lncRNA:CR44679,
lncRNA:CR44701, lncRNA:CR44713, lncRNA:CR44714, lncRNA:CR44715, lncRNA:CR44717, lncRNA:CR44727, lncRNA:CR44733, lncRNA:CR44748, lncRNA:CR44749, lncRNA:CR44754, lncRNA:CR44758, lncRNA:CR44760, lncRNA:CR44762, lncRNA:CR44763, lncRNA:CR44773, lncRNA:CR44784, lncRNA:CR44805, lncRNA:CR44813, lncRNA:CR44828, lncRNA:CR44831, lncRNA:CR44842, lncRNA:CR44868, lncRNA:CR44895, lncRNA:CR44904, lncRNA:CR44933,
lncRNA:CR44938, lncRNA:CR44966, lncRNA:CR44974, lncRNA:CR44978, lncRNA:CR44994, lncRNA:CR44997, lncRNA:CR44999, lncRNA:CR45018, lncRNA:CR45054, lncRNA:CR45109, lncRNA:CR45168, lncRNA:CR45183, lncRNA:CR45187, lncRNA:CR45196, lncRNA:CR45223, lncRNA:CR45265, lncRNA:CR45267, lncRNA:CR45284, lncRNA:CR45311, lncRNA:CR45312, lncRNA:CR45332, lncRNA:CR45333, lncRNA:CR45347, lncRNA:CR45352, lncRNA:CR45358,
lncRNA:CR45363, lncRNA:CR45400, lncRNA:CR45407, lncRNA:CR45418, lncRNA:CR45463, lncRNA:CR45517, lncRNA:CR45527, lncRNA:CR45530, lncRNA:CR45552, lncRNA:CR45557, lncRNA:CR45564, lncRNA:CR45566, lncRNA:CR45582, lncRNA:CR45595, lncRNA:CR45597, lncRNA:CR45609, lncRNA:CR45634, lncRNA:CR45650, lncRNA:CR45659, lncRNA:CR45668, lncRNA:CR45669, lncRNA:CR45674, lncRNA:CR45678, lncRNA:CR45681, lncRNA:CR45758,
lncRNA:CR45793, lncRNA:CR45805, lncRNA:CR45811, lncRNA:CR45911, lncRNA:CR45915, lncRNA:CR45916, lncRNA:CR45919, lncRNA:CR45938, lncRNA:CR45962, lncRNA:CR45997, lncRNA:CR46003, lncRNA:CR46004, lncRNA:CR46006, lncRNA:CR46035, lncRNA:CR46075, lncRNA:CR46085, lncRNA:CR46090, lncRNA:CR46094, lncRNA:CR46204, lncRNA:CR46229, lncRNA:CR46257, lncRNA:CR46258, lncRNA:CR46322, lncRNA:CR46336, lncRNA:Hsromega,
lncRNA:iab8, lncRNA:let7C, loco, lola, lolal, lost, Lpin, LpR1, LpR2, lqf, Lrch, LRP1, LRR, Lrr47, Lsd-2, luna, lush, LysX, lz, M6, M7BP, mab-21, mAChR-A, mael, Magi,
mago, magu, Mal-A5, mam, mamo, MAN1, Map205, mars, mbc, mbf1, mbl, Mbs, mbt, Mcad, Mco1, Mcr, Mct1, Mctp, MCU, mdy, Mec2, MED10, MED14, MED15, MED19,
MED25, MED27, MED31, MED8, Megf8, mei-P26, Meics, Mekk1, melt, Meltrin, Men, Men-b, MEP-1, Mes2, MESR3, MESR4, metro, Mettl3, mfas, Mfe2, mfr, mfrn, MFS10, MFS14, Mgat2,
mgl, mGluR, Mgstl, Mhcl, Mi-2, mib1, Mical, mid, milt, mim, mino, miple1, miple2, Mipp1, mir-14, mir-2493, mir-2496, mir-274, mir-275, mir-279, mir-281-1, mir-281-2, mir-282, mir-303, mir-305,
mir-308, mir-3643, mir-4949, mir-4955, mir-4962, mir-4968, mir-4973, mir-4974, mir-4977, mir-4978, mir-4980, mir-4985, mir-9370, mir-9373, mir-9374, mir-9377, mir-982, mir-986, mir-990, mirr, Mkk4, Mkp, Mkp3, mld, mlt,
mmd, Mmp1, Mmp2, Mms19, mmy, mnd, Mnn1, Mnr, Mnt, Mob2, Mob4, Moca-cyp, Mocs1, mod(mdg4), modSP, Moe, mol, Mondo, moody, mor, Mp, MP1, Mpc1, Mpcp2, mri,
mrj, Mrm2, MRP, Mrp4, Mrp5, mRpL16, mRpL17, mRpL33, mRpL34, mRpL43, mRpL47, mRpL53, mRpS21, mRpS23, mRpS26, mRpS31, mRpS6, mrt, mrva, msi, Msp300, mspo, msps, Msr-110, MsR1,
MsR2, MsrA, Mst85C, Mtch, mtd, MTF-1, mtg, mtgo, mth, mthl1, mthl10, mthl14, mthl5, mthl9, Mtl, Mtmr6, mts, mtSSB, mub, mura, mus312, Mvb12, mwh, Mybbp1A, Myc,
Myd88, Myo10A, Myo31DF, MYPT-75D, mys, N, Naa35, NAAT1, Nacalpha, nAChRalpha1, nAChRalpha2, nAChRalpha3, nAChRalpha5, nAChRalpha6, nAChRalpha7, nAChRbeta2, NaCP60E, Nadk1a, Nadk1b, Nadk2, nahoda, Nak, Nap1, NaPi-III, Naprt,
Nasp, Naxe, Nbr, Ncc69, Nckx30C, Ncoa6, ND-MWFE, Ndae1, Ndf, NdufV3, nebu, nec, Nedd4, nej, Nelf-E, nemy, Neos, Nep1, Nep3, Nepl19, Nepl20, nes, NetA, NetB, neur,
Nf-YA, NFAT, NfI, Nhe3, NijA, NimC1, NiPp1, NK7.1, NKAIN, nkd, NLaz, Nlg2, Nlg3, Nlg4, Nmda1, Nmdar1, Nmdar2, nmo, Nna1, Nnf1a, noc, Noc2, nocte, nonA, Nop17l,
norpA, Nost, Not1, Notum, Npc1a, Npc2a, Npc2b, Nplp1, Nplp3, Nprl3, Nrg, nrm, Nrt, nrv1, nrv2, nrv3, NSD, nsl1, Nt5b, Nt5c, NT5E-2, Ntan1, Ntf-2, NTPase, Nuak,
nub, NUCB1, nudC, nuf, numb, Nup154, Nup188, Nup205, Nup35, Nup37, Nup58, Nup93-1, Nup98-96, Nurf-38, nwk, Nxf3, O-fut2, oaf, Oamb, Oatp30B, Oatp74D, obst-B, oc, Oct-TyrR, Octalpha2R,
Octbeta2R, Octbeta3R, Oda, Ogdh, ogre, olf186-M, olf413, Oli, omd, ome, opa, Or13a, Or88a, Orai, orb, orb2, Orct, Orct2, orion, Oscillin, Oseg2, Osi24, osp, OstDelta, osy,
otk, otk2, OtopLa, OtopLc, otp, out, ovo, oys, p130CAS, p38a, p38b, P5CDh1, pAbp, pad, Paics, pain, Paip2, Pak, Pak3, Pal1, PAN3, papi, Parg, path, Patr-1,
Patronin, Pax, Pbp49, Pc, PCB, Pcl, pcs, Pcyt1, PDCD-5, Pdcd4, Pde11, Pde1c, Pde6, Pde8, pdgy, Pdk, Pdk1, pdm2, pdm3, Pdp1, peb, Pep, Pepck1, per, pes,
Pex1, Pez, Pfrx, Pgant1, Pgant2, Pgant5, Pgant7, Pgant9, Pgi, Pgk, Pglym78, PGRP-LA, PGRP-LC, PGRP-LE, PGRP-LF, ph-d, ph-p, PH4alphaEFB, Phae1, PhKgamma, Phs, phtf, phu, phyl, Pi3K21B,
Pi4KIIIalpha, pic, pico, Picot, Piezo, Pif1A, Pif1B, PIG-K, PIG-L, PIG-Q, pigs, Pino, pio, pirk, Pisd, pita, Pits, Pitslre, pk, Pka-C1, Pka-C3, Pka-R2, Pkc98E, PKD, Pkn,
Plc21C, Plekhm1, Pli, pll, Plod, Plp, plu, plum, PNPase, pnr, pnt, pnut, pod1, poe, PolD1, PolE1, Polr1D, Polr2A, Polr2F, Pop2, Pop4, porin, pot, Poxm, Pp2A-29B,
Ppa, Ppcdc, PpD3, ppk22, ppk29, PPP4R2r, prage, PRAS40, prel, Prestin, prg, PRL-1, promL, pros, Prosalpha6, Prosap, Prosbeta5, Prp16, Prp3, Prp39, Prps, Prx2, Prx6b, Prx6c, ps,
Psc, Psf3, psh, psidin, psq, pst, ptc, Pten, Ptp10D, Ptp36E, Ptp4E, Ptp69D, Ptp99A, Ptpmeg, Ptpmeg2, Ptr, Ptx1, Pu, puc, pum, puml, Pur-alpha, Pura, Pus1, Pvf1,
Pvf2, Pvr, px, pxb, pyd, pyd3, PyK, pyr, pzg, QC, QIL1, qm, qsm, qtc, Rab18, Rab2, Rab26, Rab3-GEF, Rab30, Rab32, Rab5, RabGGTa, Rac2, Rack1, RAF2,
RalGPS, Ran, RanBPM, Rap1, RapGAP1, ras, Ras64B, RasGAP1, raskol, rau, raw, Rbbp5, Rbfox1, Rbp, Rbp1-like, Rbp6, Rbp9, Rcd2, Rchy1, rdgA, rdgB, rdgBbeta, rdgC, Rdh, Rdh1,
Rdl, rdog, rdx, reb, RecQ5, red, ReepA, ref(2)P, REG, Reg-2, Reg-5, regucalcin, Rel, Reph, Reps, REPTOR, rg, Rgk1, Rgk3, Rgl, rgn, Rh5, Rh7, rhea, rho,
rho-4, rho-6, RhoBTB, RhoGAP100F, RhoGAP15B, RhoGAP18B, RhoGAP19D, RhoGAP71E, RhoGAP92B, RhoGAP93B, RhoGAPp190, RhoGEF3, RhoGEF64C, RhoL, RhoU, Rhp, rib, rictor, Rift, Rim, Rim2, rin, Rip11, Ripalpha, Rlb1,
Rlip, RluA-1, Rm62, Rme-8, rn, RN-tre, RNF220, Rnp4F, RnpS1, ro, robo1, robo2, robo3, Roe1, Rok, rols, Rop, roq, rost, RpL10, RpL10Ab, RpL11, RpL13, RpL14, RpL17,
RpL18, RpL18A, RpL19, RpL22, RpL23, RpL23A, RpL26, RpL27, RpL27A, RpL28, RpL29, RpL3, RpL30, RpL31, RpL32, RpL34b, RpL35, RpL36, RpL36A, RpL37-1, RpL37A, RpL4, RpL41, RpL7, RpL7-like,
RpL7A, RpL9, RpLP0, RpLP2, Rpn10, Rpn13, Rpp20, rpr, RpS10b, RpS13, RpS14a, RpS15, RpS15Aa, RpS16, RpS17, RpS18, RpS19a, RpS2, RpS20, RpS21, RpS23, RpS25, RpS26, RpS27, RpS27A,
RpS28b, RpS29, RpS3, RpS30, RpS4, RpS5a, RpS6, RpS7, RpS8, RpS9, Rrp1, Rrp45, Rsbp15, RSG7, Rtca, Rtel1, RtGEF, Rtnl1, rtv, Rubicon, rudhira, rut, Rx, RyR, S,
S6KL, salm, salr, salto, Sam-S, SamDC, Samuel, sano, Sans, santa-maria, Sap-r, Sap130, Sap30, Sar1, Sara, Sarm, sas, sax, Sb, sba, sbb, sbm, Sc2, SC35, sca,
SCaMC, SCAP, SCCRO3, SCCRO4, scf, schlank, Sclp, scny, Scr, scra, scramb1, scramb2, scrib, scrt, Scsalpha1, Scsalpha2, ScsbetaA, scu, scyl, sd, Sdb, Sdc, SdhC, sdt, sea,
Sec16, Sec24CD, Sec61alpha, Sec61beta, Sec61gamma, Sec71, sei, sel, Sema1a, Sema1b, Sema2a, Sema2b, Sema5c, Septin1, Septin4, seq, Ser, Ser7, sesB, Sesn, Set2, Set8, sev, SF2, Sf3a1,
sff, sfl, Sfmbt, Sfp26Ad, Sfxn1-3, Sfxn2, Sgf29, sgg, sgl, Sgs1, Sgsh, Sgt, Sh, Sh3beta, SH3PX1, Shab, shakB, Shal, Shaw, Shawl, shd, shep, shf, shg, shi,
Shmt, shn, shot, Shrm, sick, side, side-II, side-III, side-IV, side-V, side-VI, side-VIII, Sidpn, sif, Sik3, sima, simj, Sin3A, Sirt2, Sirt4, Sirup, siz, SK, Sk1, Sk2,
skd, SKIP, skl, sktl, sky, SLC5A11, slgA, Slh, sli, slif, slim, SLIRP1, SLIRP2, Sln, Slob, slp1, slp2, Slu7, slv, slx1, sm, smal, smash, SmD1, SmD3,
SmE, smg, Smg5, smid, smog, smp-30, SMSr, sn, sncRNA:157, sncRNA:204, sncRNA:641, SNF4Agamma, sno, Snoo, snoRNA:291, snoRNA:2R:9445205, snoRNA:2R:9445410, snoRNA:CG43051-a, snoRNA:Dek-a, snoRNA:gcl-a, snoRNA:M, snoRNA:Me18S-A425, snoRNA:Me18S-C1096, snoRNA:Me18S-C1831, snoRNA:Me18S-G1952,
snoRNA:Me28S-A1322, snoRNA:Me28S-A2113, snoRNA:Me28S-A774a, snoRNA:Me28S-A774b, snoRNA:Me28S-A982a, snoRNA:Me28S-C3227a, snoRNA:Me28S-C3227b, snoRNA:Me28S-G2173, snoRNA:Me28S-G3081a, snoRNA:Me28S-G3253, snoRNA:Me28S-G3255a, snoRNA:Me28S-G980, snoRNA:Me28S-U1848, snoRNA:Or-aca2, snoRNA:Or-aca4, snoRNA:Or-aca5, snoRNA:Or-CD11a, snoRNA:Or-CD11b, snoRNA:Or-CD11c, snoRNA:Or-CD8, snoRNA:Psi18S-1275, snoRNA:Psi18S-1295, snoRNA:Psi18S-176, snoRNA:Psi18S-301, snoRNA:Psi18S-525a,
snoRNA:Psi18S-920, snoRNA:Psi28S-1153, snoRNA:Psi28S-1175a, snoRNA:Psi28S-1232, snoRNA:Psi28S-2444, snoRNA:Psi28S-2562, snoRNA:Psi28S-2566, snoRNA:Psi28S-2626, snoRNA:Psi28S-2648, snoRNA:Psi28S-2949, snoRNA:Psi28S-3327a, snoRNA:Psi28S-3342, snoRNA:U49:66Da, snoRNA:U49:66Db, Snp, snRNA:U1:95Ca, snRNA:U2:34ABb, snRNA:U4:38AB, snRNA:U5:63BC, snRNA:U6:96Ac, snRNP-U1-70K, snRNP-U1-C, SNRPG, sns, snu,
Snx27, Snx3, so, sob, Sobp, Socs36E, Sod3, Sodh2, sog, solo, soti, Sox102F, Sox14, Sox15, Sox21a, Sox21b, SoxN, SP1029, SP1173, SP2353, sp3, SP555, Sp7, SpdS, SPE,
spen, spg, spi, spin, spir, spirit, Spn, spn-B, Spn27A, Spn28Dc, Spn42Da, Spn42Dd, Spn43Aa, Spn43Ad, Spn55B, Spn77Ba, Spn88Ea, SPoCk, spri, sprt, Spt-I, Spt20, Spt6, Sptr, spz,
spz3, spz5, sqh, squ, sqz, sr, sra, Src42A, Src64B, SREBP, Srg3, srp, Srp19, Srrm1, Srrm234, srw, ssp2, ssp6, SsRbeta, St3, sta, stac, Stacl, stai, stan,
stas, Stat92E, stau, step, stet, Sting, Stip1, stmA, stops, Strn-Mlck, Stt3A, stumps, stv, stwl, stx, sty, su(sable), Su(Tpl), Su(var)2-HP2, su(w[a]), Su(z)2, subdued, Sulf1, Sumo, Surf6,
sut1, sut4, Svil, svp, svr, Swip-1, Swt1, Sxl, Syn, Syn1, Syn2, Synd, Synj, Syp, Syt12, Syx13, Syx16, Syx18, Syx1A, Syx4, Syx6, Syx7, T48, tacc, tadr,
Taf1, TAF1B, TAF1C-like, Taf4, Taf7, Taf8, tai, Tailor, tal-1A, tal-2A, tal-3A, tal-AA, Taldo, tamo, Tango11, Tango14, Tango2, Tango5, Tango6, tapas, Tapdelta, tara, Targ1, Targ2, tau,
Tbc1d8-9, Tbh, Tbp, TBPH, tbrd-3, Tctp, Tdrd3, Teh1, Teh2, Teh3, Teh4, tei, Ten-a, Ten-m, Tep2, Tep3, Tep4, Tet, TfAP-2, tfc, TfIIA-L, TfIIEalpha, TfIIS, Tg, Tgi,
tgo, Thor, ths, Tie, tim, Tim10, Tim17b1, Tim9a, Timp, tin, Tina-1, tio, tipE, Tis11, tj, tko, tkv, Tl, Tlk, Tm1, Tmem214, Tmep, Tmhs, tmod, Tmtc1,
Tmtc2, Tmtc3, tna, tnc, Tob, toc, tok, Toll-6, Toll-7, Toll-9, Tollo, Tom7, Tomosyn, Top1, Top3beta, tor, tou, tous, toy, TP53INP, Tpi, TppII, Tpr2, Tpst, Traf4,
TRAM, trbd, trbl, trc, Tre1, Treh, Tret1-1, Trf2, Trf4-1, trh, Trim9, trio, Trl, Trmt112, trn, tRNA:Arg-ACG-1-3, tRNA:Arg-TCG-2-2, tRNA:Gln-CTG-2-4, tRNA:Gln-CTG-3-1, tRNA:Gly-TCC-1-1, tRNA:Ile-AAT-2-1Psi, tRNA:Ile-TAT-1-1, tRNA:Ile-TAT-1-2, tRNA:Lys-CTT-1-1, tRNA:Lys-TTT-2-4,
tRNA:Thr-AGT-1-7, tRNA:Thr-CGT-1-1, tRNA:Thr-CGT-1-2, tRNA:Thr-CGT-1-3, tRNA:Trp-CCA-2-2, tRNA:Tyr-GTA-1-7, tRNA:Tyr-GTA-1-8, tRNA:Val-CAC-1-1, tRNA:Val-TAC-1-1, trol, Trp1, Trpm, trr, trv, Trx2, Trxr1, Tsf1, Tsf3, tsh, Tsp, Tsp29Fb, Tsp42Ea, Tsp42Ed, Tsp42Ee, Tsp42Eg,
Tsp42Ei, Tsp42Ej, Tsp42El, Tsp5D, Tsp66E, Tsp74F, tsr, Ttc19, Ttc7, Ttd14, tth, ttk, TTLL12, TTLL5, ttv, tty, tub, Tudor-SN, tun, tup, Tusp, tutl, twin, tws, twz,
tx, TyrRII, U2af38, U2af50, Uba2, Ubc4, Ubc6, UbcE2H, Ube4B, Ubi-p5E, Ubi-p63E, ubl, Ubqn, Ubx, Ude, Ufd1, Ugt302C1, Ugt316A1, Ugt35A1, Ugt36A1, Ugt37D1, Ugt50B3, Uhg1, Uhg4, uif,
Ulp1, unc, unc-104, Unc-115a, unc-119, unc-13, unc-13-4A, unc-4, unc-5, Unc-76, unk, uno, Unr, upd2, upd3, Upf2, upSET, UQCR-14, UQCR-C2, UQCR-Q, Use1, ush, Usp15-31, Usp2, Usp39,
Usp47, uzip, Vajk2, Vamp7, vari, vas, Vav, Vdup1, verm, vg, Vha100-2, Vha13, Vha16-1, Vha36-1, Vha55, Vha68-2, VhaAC39-1, VhaAC45, VhaM9.7-b, VhaPPA1-1, viaf, vig2, vimar, Vinc, vir-1,
vls, vn, Vps13, Vps2, Vps33B, Vps39, Vps4, Vps60, Vps8, Vrp1, vsg, Vsx1, Vsx2, vvl, w, wake, wap, wapl, WASp, wbl, wcy, wde, wdn, wdp, Wdr33,
Wdr62, Wdr92, wech, wgn, whd, wit, wkd, wnd, wor, wrd, wry, Wsck, wuho, wun, wun2, wwk, X11Lbeta, Xbp1, XNP, Xrcc2, Xrp1, yellow-b, yellow-c, yellow-f2, yem,
yin, yip2, yki, Ypel, yrt, Ythdc1, yuri, z, Zasp52, Zcchc7, Zdhhc8, zfh1, zfh2, Zfrp8, Zip71B, Zip89B, Ziz, Zn72D, ZnT63C, zormin, Zw
